SCML2
Homo sapiens, miEAA, TransmiR Transcription factors precursor

microRNAs (30):
hsa-mir-10394, hsa-mir-10396a, hsa-mir-1236, hsa-mir-1244-1, hsa-mir-1282, hsa-mir-1306, hsa-mir-142, hsa-mir-223, hsa-mir-3143, hsa-mir-3618, hsa-mir-3648-2, hsa-mir-3654, hsa-mir-3917, hsa-mir-4485, hsa-mir-4647, hsa-mir-4745, hsa-mir-4750, hsa-mir-4769, hsa-mir-5004, hsa-mir-663a, hsa-mir-6747, hsa-mir-6785, hsa-mir-6797, hsa-mir-6807, hsa-mir-6844,
hsa-mir-6850, hsa-mir-6854, hsa-mir-7111, hsa-mir-7705, hsa-mir-8078
